ZNF542
Homo sapiens, miEAA, NPInter precursor

microRNAs (4):
- hsa-mir-181c
- hsa-mir-181d
- hsa-mir-448
- hsa-mir-6807
